Relations of Homo sapiens PDLIM2 in curated interaction databases, through Pathway Commons

PDLIM2 interacts with ACD (IntAct/BioGRID) [PMID 21044950]; AHCY (IntAct) [PMID 28877994]; APC (IntAct/BioGRID) [PMID 25640309]; AURKA (IntAct/BioGRID) [PMID 25640309]; BAG4 (IntAct/BioGRID) [PMID 25640309]; BCAR3 (IntAct/BioGRID) [PMID 25640309]; CTTN (IntAct) [PMID 28877994]; ESR1 (IntAct/BioGRID) [PMID 31527615]; ESR2 (BioGRID) [PMID 29509190]; FGFR2 (IntAct/BioGRID) [PMID 25640309]; FGFR4 (IntAct/BioGRID) [PMID 25640309]; HNRNPH1 (BioGRID) [PMID 26760575]; MKRN2 (BioGRID) [PMID 28378844]; MYC (BIND) [PMID 12808131]; NAPA (IntAct) [PMID 28877994]; NAPG (IntAct) [PMID 28877994]; PHGDH (IntAct) [PMID 28877994]; PLEKHA7 (IntAct) [PMID 28877994]; POT1 (IntAct/BioGRID) [PMID 21044950]; RAF1 (IntAct/BioGRID) [PMID 25640309]; RPN1 (IntAct) [PMID 28877994]; RPRD1B (IntAct) [PMID 28877994]; RPSA (IntAct) [PMID 28877994]; RRBP1 (IntAct) [PMID 28877994]; RSPRY1 (IntAct) [PMID 28877994].
PDLIM2 interacts with SAFB (IntAct) [PMID 28877994]; SDC4 (IntAct) [PMID 28877994]; SEC13 (IntAct) [PMID 28877994]; SEC23A (IntAct) [PMID 28877994]; SEC23B (IntAct) [PMID 28877994]; SEC24C (IntAct) [PMID 28877994]; SEH1L (IntAct) [PMID 28877994]; SEMA7A (IntAct) [PMID 28877994]; SEPHS1 (IntAct) [PMID 28877994]; SEPTIN2 (IntAct) [PMID 28877994]; SEPTIN7 (IntAct) [PMID 28877994]; SERPINH1 (IntAct) [PMID 28877994]; SET (IntAct) [PMID 28877994]; SETD1A (IntAct) [PMID 28877994]; SF1 (IntAct) [PMID 28877994]; SFPQ (IntAct) [PMID 28877994]; SGF29 (IntAct) [PMID 28877994]; SGTA (IntAct) [PMID 28877994]; SH3GL1 (IntAct) [PMID 28877994]; SH3KBP1 (IntAct) [PMID 28877994]; SHKBP1 (IntAct) [PMID 28877994]; SIPA1L3 (IntAct) [PMID 28877994]; SLBP (IntAct) [PMID 28877994]; SMN1 (IntAct) [PMID 28877994]; SMN2 (IntAct) [PMID 28877994].
PDLIM2 interacts with SMTN (IntAct) [PMID 28877994]; SNRNP70 (IntAct) [PMID 28877994]; SNW1 (IntAct) [PMID 28877994]; SNX9 (IntAct) [PMID 28877994]; SORBS1 (IntAct) [PMID 28877994]; SORBS2 (IntAct) [PMID 28877994]; SPINT1 (IntAct) [PMID 28877994]; SPTAN1 (IntAct) [PMID 28877994]; SPTBN1 (IntAct) [PMID 28877994]; SQSTM1 (IntAct) [PMID 28877994]; SRC (IntAct) [PMID 28877994]; SRRM2 (IntAct) [PMID 28877994]; SRRT (IntAct) [PMID 28877994]; SSR1 (IntAct) [PMID 28877994]; STAT4 (BioGRID) [PMID 15963787]; STOML2 (IntAct) [PMID 28877994]; STON2 (IntAct) [PMID 28877994]; TAF1 (BIND) [PMID 12808131]; TGFB1 (IntAct/BioGRID) [PMID 25640309]; TRIM66 (BioGRID) [PMID 31753913]; UBE2E2 (BioGRID) [PMID 15963787]; WWP1 (BioGRID) [PMID 35264565]; ZNF695 (IntAct/BioGRID) [PMID 32296183].